SIK3 (SIK family kinase 3)
Homo sapiens, KEA3, ARCHS4.coexp library

Content: genes co-expressed with the kinase across public RNA-seq samples

Co-expressed genes (300):
ABCA2, ABCA7, ABR, ADD1, ADGRE5, AGAP2, AK5, AKAP11, AKNA, APLP1, ARAP1, ARHGAP26, ARHGAP27, ARHGAP30, ARHGEF1, ARHGEF11, ARHGEF2, ARRB2, ASPNAT, ATP1A2, ATP1A3, ATP2B2, ATP2B3, ATP8A1, ATP9A,
ATXN7L3, B3GAT1, BAZ2A, BLTP1, BRSK1, BSN, CA11, CALM3, CAMK1D, CAMK2A, CAMK2B, CAMKK2, CAMTA2, CARNS1, CBX7, CCDC88B, CDK18, CEND1, CLASRP, CLIP3, CLSTN1, CLSTN3, CNTNAP1, CPLX1, CPLX2,
CREBBP, CRTC1, CSNK1G2, CYTH1, DAAM2, DDN, DDX17, DENND4B, DENND5A, DGKZ, DLG4, DMTN, DNAJB2, DNAJC6, DNM1, DOCK3, DOCK8, DUSP8, EHBP1L1, EP300, EPB41L3, ERMN, FAIM2, FAM131B, FAM168A,
FAM219A, FAM53B, FBRS, FBXO41, FGF1, FMNL1, FOXO4, GAB2, GABBR1, GAS7, GDI1, GIT1, GLT1D1, GMIP, GNAO1, GNG7, GPRC5B, GRIN1, GRK2, HAPLN2, HCK, HDAC5, HECTD4, HERC1, HIPK1,
HIPK2, HIVEP2, HPCA, HPCAL4, IDS, IL4R, IL6R, INPP4A, IQSEC1, IQSEC3, ITPK1, ITPKB, JUND, KCNA2, KCNAB2, KCNC3, KCNJ9, KCNT1, KCTD2, KDM6B, KIAA0513, KIF1A, KIF1B, KIF5A, KLF13,
KMT2B, KMT2D, KNDC1, LENG8, LGI3, LILRB2, LILRB3, LMTK1, LYN, LYNX1, MACF1, MADD, MAN2A2, MAP1A, MAPK8IP1, MAPK8IP2, MAPK8IP3, MAPRE3, MARF1, MARK2, MBP, MCL1, MECP2, MED13L, MEF2D,
MEGF9, MGRN1, MINK1, MLLT6, MOBP, MPRIP, MTMR10, MTSS2, MTURN, MYCBP2, MYO18A, MYO1F, MYO9B, N4BP1, NACC2, NAPB, NBEAL2, NCDN, NCF2, NCS1, NDRG2, NDRG4, NFASC, NGEF, NISCH,
NLRP1, NRGN, NRXN2, OGFRL1, PACS1, PACSIN1, PAQR6, PBX2, PCNX1, PER1, PHF24, PHYHIP, PI4KA, PIP5K1C, PITPNM1, PKD1, PLCB2, PLEKHB1, PLEKHH1, PLEKHM2, PLP1, PNMA8B, PPP1R12C, PPP1R16B, PPP1R9B,
PPP2R2C, PPP2R5B, PPP3R1, PRDM2, PREX1, PRKACA, PRKCB, PRR18, PSD, PTK2B, PTPRJ, RAB11FIP4, RAB6B, RALGAPB, RALGDS, RAP1GAP, RAP1GAP2, RAPGEF1, RAPGEF4, RAPGEF5, RASGRF1, RASSF2, RBFOX1, RERE, REXO1,
RPH3A, RUNDC3A, SBF1, SBNO2, SCAMP5, SEMA4D, SEPTIN4, SF1, SGSM2, SIPA1L1, SIRPA, SKI, SLC12A6, SLC17A7, SLC25A23, SLC6A17, SLC8A2, SMAP2, SMARCA2, SMCR8, SNAP91, SNCB, SNPH, SORL1, SPOCK2,
SPTAN1, SRCIN1, SRRM2, SSH2, STAT5B, STAT6, STK10, STK40, STX1B, STXBP1, SUN2, SV2B, SYN1, SYN2, SYNE1, SYNGAP1, SYP, TECPR2, TEF, THRA, TLE5, TLR8, TMEM151B, TMEM63A, TMOD2,
TNFRSF1B, TNK2, TOM1L2, TP53INP2, TPPP, TRANK1, TSPYL2, TTYH2, TUBB4A, UBR4, UNC13A, USF2, VAMP2, VPS13D, WAS, WDFY3, WDTC1, WIPF1, WNK1, XPO6, ZBTB18, ZBTB4, ZER1, ZMIZ2, ZSWIM8
